# Mthfd2

Organism: Mus musculus
Source: miEAA, miRTarBase mature

microRNAs (4):
- mmu-miR-5101
- mmu-miR-129-5p
- mmu-miR-669b-5p
- mmu-miR-335-3p
